Organism: Homo sapiens
Source: miEAA, MNDR precursor

microRNAs (12):
hsa-mir-203a hsa-mir-486-1 hsa-mir-371a hsa-mir-1972-1 hsa-mir-664a hsa-mir-663a hsa-mir-124-2 hsa-mir-451a hsa-mir-509-1 hsa-mir-124-3 hsa-mir-1184-1 hsa-mir-151a

microRNA set: Polycystic Kidney Diseases
